# female mating behavior

Organism: Bos taurus
Source: Gene Ontology annotations
Aspect: biological process
Evidence codes: IEA electronic annotation

The specific behavior of a female organism that is associated with reproduction.

Genes annotated directly (1):
- OXTR (oxytocin receptor): involved in, IEA

Identifier: GO:0060180
Parent terms: is a mating behavior
